Organism: Homo sapiens
Source: Harmonizome dataset GAD Gene-Disease Associations
Set type: disease
Association: gene-disease associations curated from genetic association studies
Measurement: genetic association by data aggregation from genome-wide association and other genetic association studies

Genes (14):
GSTM1 NRAS TP53 CDH1 CCL2 BRAF HRAS CXCL12 HIF1A KRAS CCND1 GSTM3 TCEAL1 MDM2

Set: carcinoma, transitional cell; urinary bladder neoplasms
disease cluster belonging to disease group cancer (Genetic Association Database)
